larval optic anlage
Drosophila melanogaster, Alliance of Genome Resources curated wild-type expression

An anlage that is a precursor of some part of the adult optic lobe in the larva. It develops from the embryonic optic lobe primordium.

Identifier: FBbt:00007676
Parent terms: is a anlage; is a anterior ectoderm derivative; part of embryonic/larval optic lobe
Child terms with annotated genes: larval outer optic anlage (61); medulla forming neuroblast (12); larval inner optic anlage (43); larval optic neuroblast (12)

Genes expressed here (7):
- nerfin-1 (nervous fingers 1): (third instar larval stage, in situ reporter) PMID:19056518
- asp (abnormal spindle): (third instar larval stage, in situ reporter) PMID:24142104
- apolpp (apolipophorin): (second instar larval stage, immunohistochemistry) PMID:20685986
- Octbeta1R (Octopamine beta1 receptor): (third instar larval stage, in situ reporter) PMID:25743690
- sqh (spaghetti squash): (third instar larval stage, in situ reporter) PMID:24142104
- dac (dachshund): (third instar larval stage, immunohistochemistry) PMID:25501037
- toy (twin of eyeless): (third instar larval stage, immunohistochemistry) PMID:25501037

Further genes annotated to more specific terms (84):
Rab11 dpp vvl Optix trn Delta arm fz wor slp1 geminin dlg1 eIF3b hth robo3 aop Hey clu sca ase tok cno Vsx1 RPA3 Nop56
RpL10Ab glob1 N ogre l(3)mbt shg tll CycE stg rst NijA Dll neur Eaat1 scro Hs6st bi dpn Calr dally Actbeta pros Egfr twit RpL30
slp2 Patj rho esg l(1)sc dome Fas3 scrib gcm dap upd1 CycB mnb E(spl)m8-HLH lama robo2 Apc2 mars SoxN gcm2 E(spl)mgamma-HLH dup D Stat92E klu
robo1 ato Vdup1 fj ap acj6 brk Pura ey
